# mafosfamide

Organism: Homo sapiens
Source: Harmonizome dataset CTD Gene-Chemical Interactions
Set type: chemical
Association: gene-chemical associations by manual literature curation
Measurement: association by literature curation

Genes (8):
CASP3, CASP8, BAX, CASP9, OGG1, BCL2, ALDH1A1, PARP1

Link: http://ctdbase.org/detail.go?type=chem&acc=C048341
